# sequence-specific DNA binding

Organism: Bos taurus
Source: Gene Ontology annotations
Aspect: molecular function
Further genes annotated only to more specific terms: 735
Evidence codes: IBA biological aspect of ancestor; IDA direct assay; IEA electronic annotation; IMP mutant phenotype; ISS sequence or structural similarity

Binding to DNA of a specific nucleotide composition, e.g. GC-rich DNA binding, or with a specific sequence motif or type of DNA e.g. promotor binding or rDNA binding.

Genes annotated directly (8):
- REPIN1 (replication initiator 1): enables, ISS; IEA
- HIF1A (hypoxia inducible factor 1 subunit alpha): contributes to, IEA | enables, IEA; ISS
- RAG1 (recombination activating 1): enables, IEA; IBA
- CBFB (core-binding factor subunit beta): contributes to, IBA
- NR5A1 (nuclear receptor subfamily 5 group A member 1): enables, IMP PMID:10567391
- NEUROD1 (neuronal differentiation 1): contributes to, IEA | enables, IEA
- CXXC5 (CXXC finger protein 5): enables, ISS; IEA
- NLRP3 (NLR family pyrin domain containing 3): enables, ISS; IBA

Genes annotated directly: enables, IEA (390):
SP4, ETV3L, STAT6, GMEB2, SMAD1, RFX5, ATF2, GATA6, GABPA, MYF5, JUND, NR1H4, CAMTA2, RORA, ZBTB49, PAX3, LOC112442214, MEIS2, TBX21, ELF3, CREB3L1, NR1D2, NR1H2, PGR, HOXA7,
DMRTB1, MTA2, CREB3, NR2E3, HSF4, DMRT1, SOX8, MAFA, MTA1, NR1I3, DBP, Q09YL7, ERFL, FOXA2, FOSL2, ELF1, FOXL1, LOC132344715, GCM2, ALX4, SIX3, A0AAA9TI49, HOXA1, NR4A2, ZNF410,
NR5A2, ZSCAN2, NANOG, LOC112445146, HOXA2, GRHL2, SIX4, FOXI1, PBX3, BPTF, CEBPE, MAFK, HSF2, MYOG, NFILZ, ZNF281, A0ABI0NV95, CREB1, HESX1, SIRT3, FEZF1, GATAD2A, MEIS1, FOXM1, ZNF174,
DNLZ, GZF1, NR2C1, PRDM5, DMBX1, HOXB8, RXRA, A0ABI0NTY9, HIC1, A0ABI0P104, GLI2, ETV3, PTF1A, DMRT3, ZNF423, LOC100847180, IRX2, POU3F3, GRHL1, TP63, PRDM1, EGR2, MEF2A, NKX2-8, VDR,
ESRRB, LOC132344669, ELK4, DMRTA2, ERF, ZBTB4, FOXD3, FOXI2, SOX17, NR3C1, TSN, FOSB, USF1, BACH2, FOXG1, SOX9, SPDEF, A0ABI0P4K0, PKNOX2, ALX1, CDX2, SMAD3, CREB5, ZNF35, LONP1,
CLOCK, CREB3L2, ZNF300, AR, LOC132344719, A0ABI0P4E3, ZSCAN16, HLF, NR1I2, GATAD1, LOC101902926, RORB, G3X834, FOXK2, NR1D1, NR2C2, RXRG, SUZ12, ELF2, A0ABI0NP76, KLF4, TSNAX, LEF1, SIX5, RXRB,
IRF4, RORC, HSF5, GLI3, NFE2L3, NR4A3, FOXR1, ZNF114, ZSCAN25, ISX, ETV2, ELF4, ATF6B, GATA1, ESRRG, PPARA, FOXN2, ZBTB14, FOXB2, POU4F2, GATA3, ZNF263, NR2F2, GATA4, PHKG1,
ZNF226, CREB3L4, POU6F1, FOXK1, A0ABI0NNP9, EHF, IRF5, FLI1, FOXN4, SNAI2, ATF6, ZNF711, FOXP3, NRL, WT1, LOC132342105, ETV4, TBX2, FOSL1, A0ABI0NLF5, RARB, THAP9, ZNF483, FOXF2, SPI1,
ZNF34, SCRT1, A0ABI0NKU2, ESRRA, E2F3, LOC100296121, NR2F1, NFYA, MMP12, LOC536229, DMRTC2, FOXR2, PPARD, SIX1, ATF4, PRDM16, FOXE1, LOC515089, FOXC2, HOXA13, FOXO4, A0ABI0NLK7, CEBPB, ERG, DMRT2,
E2F2, FOXI3, SHOX2, ELK1, CEBPA, RARA, RELA, ZNF454, E2F1, RERE, YY1, A0ABI0NL49, NR6A1, NR2E1, FOXP4, A0AAA9SV49, HAND2, CUX2, GLI1, XBP1, SRF, EOMES, MAFF, FOXP2, PDX1,
CTCFL, ETS2, POU2F3, SP5, LOC539166, ZNF148, NKX6-2, CUX1, FOXJ3, HOXD1, RARG, FOXC1, ZSCAN10, IRF1, ZNF24, NSD2, HAND1, A0ABI0NUG7, POU4F1, SIX2, HOXB1, A0ABI0P592, FOXD2, TLX2, A0AAA9SSU7,
NKX3-1, LOC132344667, FOXO3, ZNF76, NKX6-3, BATF3, PPARG, TP53BP1, NFYB, LOC132342110, JDP2, POU1F1, FOXQ1, LOC100139360, FOXP1, FOXO6, GSX1, TNFRSF6B, SOX1, A0ABI0P0B0, FOXJ1, A0ABI0NNQ3, FOXA3, ELF5, MAFB,
MTA3, KDM6B, F1MNS7, FOXJ2, GATA5, ATF5, KDM2B, ASCL2, IRF2, FOXF1, NR3C2, FERD3L, PBX1, GSC2, POU4F3, ETV1, THRA, PROX1, FOXH1, RESTB, A0ABI0P230, NR4A1, FOXD4, ZNF557, GATAD2B,
A0ABI0NMV7, ZKSCAN7, CEBPG, ZBTB33, LHX2, POLRMT, A0ABI0NKV7, A0AAA9SKG6, HOXB2, ATF7, ZNF189, ETS1, NR2F6, DMRTA1, HEYL, PRDM2, A0AAA9T7D1, EGR3, A0ABI0NKW2, THRB, STAT3, KLF14, FOXN1, HOXB13, LHX3,
LOC618289, A0ABI0P043, NKX2-2, BSX, FEV, ESR2, TEF, SP1, LOC618409, POU2F1, ZNF613, SPIC, ETV6, FOXL3, BACH1, PRDM9, FOXE3, TRIM24, TRPS1, ZNF605, LOC132344677, HNF4G, ZNF892, MAF, SREBF1,
ETV5, LOC508131, GMEB1, ELK3, FOXL2, SNAI1, GATA2, FOXN3, HMX3, IRX1, PKNOX1, SPIB, A0ABI0NRD1, HNF4A, ASCL1

Genes annotated directly: enables, IBA; IEA (4):
CSRNP3 HLX PLAGL2 POU2AF2

Genes annotated directly: enables, IBA (11):
- CSRNP1 (cysteine and serine rich nuclear protein 1)
- CSRNP2 (cysteine and serine rich nuclear protein 2)
- G3N1T1
- JMJD4 (jumonji domain containing 4)
- MYBBP1A (MYB binding protein 1a)
- MYRF (myelin regulatory factor)
- MYRFL (myelin regulatory factor like)
- PGBD2 (piggyBac transposable element derived 2)
- RAG2 (recombination activating 2)
- ZNF408 (zinc finger protein 408)
- ZNF787 (zinc finger protein 787)

Genes annotated directly: enables, IEA; ISS (7):
- FOXB1 (forkhead box B1)
- NR1H3 (nuclear receptor subfamily 1 group H member 3)
- FOXO1 (forkhead box O1)
- NFE2L2 (NFE2 like bZIP transcription factor 2)
- ESR1 (estrogen receptor 1)
- THAP1 (THAP domain containing 1)
- HSF1 (heat shock transcription factor 1)

Genes annotated directly: enables, ISS (13):
ARNT BATF BCL6 E2F6 EGR1 HES1 IKZF3 OSR2 PPARGC1A RBPJ SCX ZBTB18 ZGPAT

Shown not to apply (1):
- NR5A1 : enables, IDA PMID:10567391

Identifier: GO:0043565
Synonyms: sequence specific DNA binding
Parent terms: is a DNA binding
Child terms with annotated genes: methyl-CpG binding (16); telomeric repeat DNA binding (31); unmethylated CpG binding (8); sequence-specific single stranded DNA binding (11); sequence-specific double-stranded DNA binding (1005)
